Organism: Canis lupus familiaris
Source: Gene Ontology annotations
Aspect: biological process
Evidence codes: IEA electronic annotation

Genes annotated directly (1):
- SELENOS (selenoprotein S): involved in, IEA

GO term: negative regulation of acute inflammatory response to antigenic stimulus
Any process that stops, prevents, or reduces the frequency, rate, or extent of an acute inflammatory response to an antigenic stimulus.
Identifier: GO:0002865
Synonyms: down regulation of acute inflammatory response to antigenic stimulus; down-regulation of acute inflammatory response to antigenic stimulus; downregulation of acute inflammatory response to antigenic stimulus
Parent terms: is a negative regulation of acute inflammatory response; is a negative regulation of inflammatory response to antigenic stimulus; is a regulation of acute inflammatory response to antigenic stimulus
Regulates: negatively regulates acute inflammatory response to antigenic stimulus
